FARSBP1
Homo sapiens, miEAA, NPInter mature

microRNAs (6):
hsa-miR-18a-3p, hsa-miR-18b-5p, hsa-miR-190b-5p, hsa-miR-425-5p, hsa-miR-4735-5p, hsa-miR-489-3p
